aggressive NK-cell leukemia
Homo sapiens, Alliance of Genome Resources disease annotations

A leukemia that is characterized by the systemic proliferation of NK cells closely associated with Epstein-Barr virus and that is located in the peripheral blood, bone marrow, liver, and spleen.

Identifier: DOID:1035
Synonyms: aggressive NK-cell leukaemia; large granular lymphocyte leukemia, NK-cell type; natural killer cell leukaemia; natural killer cell leukemia
Parent terms: is a cell type cancer; is a lymphoid leukemia; is a leukocyte disease
Evidence codes: IEA electronic annotation

Associated genes (1):
- TP53 (tumor protein p53): implicated via orthology, IEA based on tp53 (Dre)
